microRNA set: long-term memory (GO:0007616)
Species: Rattus norvegicus
Database: miEAA, GO Annotations indirect mature

microRNAs (12):
rno-miR-132-3p rno-miR-98-5p rno-miR-29a-3p rno-miR-128-3p rno-miR-133a-5p rno-miR-7a-5p rno-miR-146a-5p rno-miR-290 rno-miR-16-5p rno-miR-133b-3p rno-miR-327 rno-miR-133a-3p
